tRNA 3'-end processing
Arabidopsis thaliana, Gene Ontology annotations

The process in which the 3' end of a pre-tRNA molecule is converted to that of a mature tRNA.

Identifier: GO:0042780
Synonyms: tRNA 3' processing
Parent terms: is a tRNA processing; is a RNA 3'-end processing
Child terms with annotated genes: tRNA 3'-terminal CCA addition (5); mitochondrial tRNA 3'-end processing (2)
Aspect: biological process
Evidence codes: IBA biological aspect of ancestor; IDA direct assay; ISS sequence or structural similarity

Genes annotated directly (6):
- TRZ1 (tRNAse Z1): acts upstream of or within, IDA PMID:19411372 | involved in, IBA
- CPZ (Metallo-hydrolase/oxidoreductase superfamily protein): acts upstream of or within, IDA PMID:19411372 | involved in, IBA
- La1 (La protein 1): involved in, IDA PMID:17459889
- TRZ4 (tRNAse Z4): acts upstream of or within, IDA PMID:19411372
- La2 (RNA recognition motif (RRM)-containing protein): involved in, ISS
- TRZ3 (tRNAse Z3): acts upstream of or within, IDA PMID:19411372

Further genes annotated to more specific terms (5):
- AT1G22660 (Polynucleotide adenylyltransferase family protein)
- AT1G28090 (Polynucleotide adenylyltransferase family protein)
- AT2G17580 (Polynucleotide adenylyltransferase family protein)
- AT3G48830 (tRNA nucleotidyltransferase/polyA polymerase family protein)
- AT5G23690 (Polynucleotide adenylyltransferase family protein)
